Transcription factor: ZNF680 (zinc finger protein 680)
Species: Homo sapiens
Database: ChEA3 tissue library, liver
Content: genes co-expressed with the factor in samples of this tissue

Co-expressed genes (300):
CBR4, RAPGEF4, MREG, GBP7, SMIM14, NUGGC, TAPT1, NFIA, ADH1B, IKZF5, OXR1, NMRK1, PAIP2B, PER3, ACSM3, DPYD, CYP39A1, MMUT, KLKB1, SLC41A2, SLC35D1, TTPA, ZFP1, BCKDHB, TSPAN12,
ACADM, DMRTA1, ADH6, SLC35A3, GLYAT, ADH4, ACBD5, GAS2, ADH1A, SLC25A16, AGMO, RUNDC3B, IMPA1, PRRG4, ETFBKMT, BIVM, CIPC, SEPSECS, DMGDH, PI4K2B, GBA3, HDHD2, ZNF385B, DENND1B, AKR1D1,
SCP2, NADK2, SRD5A2, GHR, CYP4V2, SLC2A2, SAR1B, NHLRC3, ATOSA, CAT, F8, ALDH8A1, PON1, BCHE, PPM1K, TUBE1, TLR3, CEPT1, LRRC28, DCUN1D4, SLC46A3, ZNF684, PUS10, BBOX1, ACOX1,
EHHADH, CYP2C9, AGMAT, GLYATL1, NT5DC1, GYS2, IRF2, HIBCH, GRAMD1C, OTC, DBT, AADAT, XDH, SLC38A4, ASPA, IPMK, HAO1, FMO4, CEP43, USH2A, HSD17B6, TMEM192, STYX, PTGR2, CTSO,
TLCD4, THNSL1, RIDA, SORL1, ABHD18, LDLRAD4, SFXN2, NAT2, ETNPPL, NR3C2, ABCG2, KMO, CLPX, ERI2, PPP4R3B, RP11-445P17.6, MPDZ, ABCA6, FMO3, CYP4F3, PBLD, ABCA5, TDO2, CCND2P1, GNE,
TMEM220, ACADL, MOGAT2, SFXN1, IYD, PEX13, FOLH1, KICS2, TPMT, PHYH, NAT1, HIBADH, SLCO1B1, SUCLG2, ALDH9A1, GFRA1, HSD11B1, NNT, FBXO3, LIN7C, GIPC2, TMEM170B, CYP2C8, CCDC90B, A1CF,
KLF12, ST3GAL6, BHMT2, XPNPEP3, RANBP3L, CLYBL, ATP11C, CDO1, CYP4F2, PON3, CEP70, HNMT, TMT1A, SLC25A13, SLCO1B3, LARP4, UGP2, CYP2J2, HOGA1, UPB1, RAPH1, RDH16, FAM149A, CYP20A1, ITCH,
DHTKD1, SEC24B, ALDH6A1, NIPAL1, NAPEPLD, AADAC, PSD3, F11, MS4A6A, FYB2, LPAL2, HSD17B13, NR1H4, SPRYD4, LYRM7, ADK, CFHR2, ADCY1, RMDN2, EVI5, MTARC2, RGN, ETFRF1, F13B, GATM,
ACSM2B, HACL1, ADHFE1, DMD, AR, MBL2, NR1D2, OMA1, RPP14, OIT3, ABCA8, SUGCT, NIT2, HELQ, CYP4F11, NAAA, CPEB3, SLC10A1, LRRK2, CPED1, GOLGA6A, LRRC2, DPYS, REPS2, GIMAP8,
CCDC125, PNPO, AFM, EPHX2, ACAT1, PGM1, ALDH2, CRHBP, GPD1, DNAJC25, DNAJC16, ENTPD5, TTPAL, DAO, SLC10A5, NIPSNAP3A, ENPEP, ISOC1, BDH2, PDSS2, NDRG2, SLC31A1, ADH1C, SLC22A25, RBBP9,
DIAPH2, TNFSF10, AIG1, SRD5A1, GOLGA8J, SLC6A12, C8B, IQGAP2, HYCC2, FBXL4, CHN2, FOLH1B, CAMK4, LPAR6, RP11-290H9.2, PDE3B, EIF4E3, SDHD, HAO2, PRKAG2, ARK2C, PPP1R3B, TRAPPC8, ECI2, KIAA1671,
FETUB, CREBL2, ABCA9, MAP3K2, CNDP1, SEC14L2, WWP1, KCND3, HADH, SLC25A20, DTWD2, ACVR1C, SOX5, GCDH, GLS2, CMTR2, SLC22A1, NHLRC2, ECHDC1, DLD, UTS2B, MAP3K13, ARG1, SNX4, ART4
